Organism: Mus musculus
Source: miEAA, GO Annotations indirect mature

microRNAs (9):
- mmu-let-7d-5p
- mmu-miR-124-3p
- mmu-miR-190a-5p
- mmu-miR-205-5p
- mmu-miR-297a-5p
- mmu-miR-29a-3p
- mmu-miR-29b-3p
- mmu-miR-29c-3p
- mmu-miR-324-3p

microRNA set: positive regulation of dopamine receptor signaling pathway (GO:0060161)
